# NAC6 binding targets

Organism: Arabidopsis thaliana
Source: Plant Cistrome DAP-seq (O'Malley et al. 2016)
Assay: DAP-seq on PCR-amplified, unmethylated leaf genomic DNA
Peaks: 7599
Target rule: peak summit from 1,000 bp upstream to 200 bp downstream of the gene start

Genes with a peak near their start (2493):
3BETAHSD/D1, AACT1, AAE17, AAP3, AARE, ABAP1, ABCA3, ABCA6, ABCA7, ABCA8, ABCB17, ABCB3, ABCC10, ABCC5, ABCF5, ABCG16, ABCG35, ABCI16, ABCI9, ABI2, ACD1, ACHT3, ACR8, ACS8, ACX2,
ACYB-2, AFB2, AGC1.5, AGL103, AGL51, AGL72, AGL83, AGL86, AGL97, AHL1, AIG1, AIP3, AIRP1, AIRP2, AKR4C8, AL7, ALD1, ALDH3H1, ALDH6B2, ALPHA DOX2, ALS3, AMS, AMY1, ANAC087, ANNAT4,
ANX2, AO1, AOX1B, APA1, APC11, APK2A, APO1, APP1, APX3, APX5, ARA7, ARI12, ARI16, ARI9, ARO1, ARO4, ARP2, ARPC3, ASG3, ASG5, ASHR2, ASL1, ASN3, ASP3, AT1G01170,
AT1G01180, AT1G01320, AT1G01390, AT1G01453, AT1G01890, AT1G02540, AT1G02550, AT1G02670, AT1G03220, AT1G03510, AT1G03660, AT1G03670, AT1G03740, AT1G03990, AT1G04340, AT1G04380, AT1G04500, AT1G04501, AT1G04960, AT1G04970, AT1G05330, AT1G05340, AT1G05510, AT1G05615, AT1G05990,
AT1G06070, AT1G06148, AT1G06265, AT1G06645, AT1G06923, AT1G07120, AT1G07190, AT1G07615, AT1G07728, AT1G07920, AT1G08040, AT1G08125, AT1G08580, AT1G08790, AT1G09170, AT1G09176, AT1G09230, AT1G09310, AT1G10090, AT1G10300, AT1G10320, AT1G10440, AT1G10780, AT1G10790, AT1G11240,
AT1G11510, AT1G11520, AT1G11572, AT1G11630, AT1G11640, AT1G11684, AT1G11800, AT1G11860, AT1G11915, AT1G12850, AT1G12855, AT1G12960, AT1G13160, AT1G13200, AT1G13340, AT1G13520, AT1G13640, AT1G13750, AT1G13755, AT1G13760, AT1G14270, AT1G14549, AT1G14550, AT1G15450, AT1G15670,
AT1G15800, AT1G15810, AT1G15860, AT1G15970, AT1G16225, AT1G16560, AT1G16770, AT1G16790, AT1G16905, AT1G17160, AT1G17620, AT1G17910, AT1G17960, AT1G17970, AT1G18960, AT1G19010, AT1G19200, AT1G19310, AT1G19320, AT1G19330, AT1G19340, AT1G19390, AT1G20100, AT1G20110, AT1G20225,
AT1G20570, AT1G20820, AT1G20920, AT1G21140, AT1G21340, AT1G21350, AT1G21528, AT1G21529, AT1G21790, AT1G21990, AT1G22067, AT1G22080, AT1G22430, AT1G22660, AT1G22885, AT1G23040, AT1G23200, AT1G23250, AT1G23510, AT1G23520, AT1G23530, AT1G23560, AT1G23780, AT1G23830, AT1G23880,
AT1G23910, AT1G24060, AT1G24062, AT1G24200, AT1G24210, AT1G24420, AT1G24580, AT1G25240, AT1G25480, AT1G26250, AT1G26320, AT1G26390, AT1G26400, AT1G26410, AT1G26420, AT1G26430, AT1G26490, AT1G26500, AT1G26550, AT1G26590, AT1G26650, AT1G26720, AT1G26730, AT1G26800, AT1G26916,
AT1G26970, AT1G27050, AT1G27180, AT1G27260, AT1G27470, AT1G27480, AT1G27700, AT1G27990, AT1G28000, AT1G28040, AT1G28610, AT1G28700, AT1G29020, AT1G29025, AT1G29100, AT1G29465, AT1G29570, AT1G29640, AT1G29720, AT1G29760, AT1G29820, AT1G30130, AT1G30320, AT1G30540, AT1G30700,
AT1G30730, AT1G30750, AT1G30755, AT1G30757, AT1G30830, AT1G30910, AT1G30990, AT1G31150, AT1G31390, AT1G31550, AT1G31720, AT1G31780, AT1G31790, AT1G32140, AT1G32160, AT1G32190, AT1G32250, AT1G32470, AT1G32910, AT1G33102, AT1G33500, AT1G33530, AT1G33640, AT1G33670, AT1G33710,
AT1G33890, AT1G33925, AT1G34050, AT1G34060, AT1G34110, AT1G34340, AT1G34420, AT1G34490, AT1G34520, AT1G34570, AT1G34575, AT1G35330, AT1G36070, AT1G42980, AT1G43010, AT1G43600, AT1G43610, AT1G43666, AT1G44120, AT1G44770, AT1G44780, AT1G45243, AT1G46840, AT1G47280, AT1G47578,
AT1G47610, AT1G48400, AT1G48510, AT1G48970, AT1G49032, AT1G49110, AT1G49350, AT1G49390, AT1G49405, AT1G49520, AT1G49560, AT1G49610, AT1G49740, AT1G49800, AT1G49870, AT1G49900, AT1G50070, AT1G50100, AT1G50110, AT1G50120, AT1G50180, AT1G50450, AT1G50470, AT1G50680, AT1G50690,
AT1G50730, AT1G50740, AT1G50870, AT1G50890, AT1G51030, AT1G51035, AT1G51840, AT1G51970, AT1G52110, AT1G52430, AT1G52450, AT1G52470, AT1G52780, AT1G52820, AT1G53100, AT1G53360, AT1G53541, AT1G53542, AT1G53543, AT1G53550, AT1G53560, AT1G53660, AT1G53815, AT1G53820, AT1G53930,
AT1G54010, AT1G54220, AT1G54230, AT1G54590, AT1G55070, AT1G55207, AT1G55210, AT1G55240, AT1G55280, AT1G55450, AT1G55460, AT1G55680, AT1G55690, AT1G55805, AT1G55830, AT1G56045, AT1G56320, AT1G56400, AT1G56670, AT1G57565, AT1G58037, AT1G58120, AT1G58122, AT1G58170, AT1G59630,
AT1G59722, AT1G59725, AT1G60370, AT1G60505, AT1G60750, AT1G61360, AT1G61420, AT1G61440, AT1G61450, AT1G61470, AT1G61610, AT1G61688, AT1G61880, AT1G62070, AT1G62170, AT1G62420, AT1G62520, AT1G62690, AT1G62820, AT1G62978, AT1G62981, AT1G63010, AT1G63100, AT1G63535, AT1G63950,
AT1G64010, AT1G64020, AT1G64050, AT1G64120, AT1G64130, AT1G64320, AT1G64380, AT1G64800, AT1G64910, AT1G64920, AT1G65110, AT1G65120, AT1G65130, AT1G65140, AT1G65150, AT1G65160, AT1G65170, AT1G65342, AT1G65780, AT1G65810, AT1G65830, AT1G66100, AT1G66130, AT1G66190, AT1G66430,
AT1G66660, AT1G66920, AT1G66940, AT1G67000, AT1G67020, AT1G67855, AT1G67856, AT1G68380, AT1G68526, AT1G68568, AT1G68730, AT1G69470, AT1G69572, AT1G69630, AT1G69710, AT1G69730, AT1G69860, AT1G69990, AT1G70030, AT1G70160, AT1G70250, AT1G70280, AT1G70380, AT1G70470, AT1G70480,
AT1G70550, AT1G70880, AT1G71280, AT1G71290, AT1G71840, AT1G71940, AT1G72290, AT1G72420, AT1G72580, AT1G72590, AT1G72620, AT1G72800, AT1G72880, AT1G73040, AT1G73320, AT1G73340, AT1G73480, AT1G73630, AT1G73710, AT1G73750, AT1G73850, AT1G73875, AT1G74350, AT1G74360, AT1G74410,
AT1G74820, AT1G74830, AT1G75090, AT1G75140, AT1G75340, AT1G76010, AT1G76360, AT1G76892, AT1G77480, AT1G77682, AT1G77730, AT1G77750, AT1G77770, AT1G77890, AT1G77910, AT1G78280, AT1G78520, AT1G78720, AT1G78820, AT1G78940, AT1G78990, AT1G79150, AT1G79480, AT1G79660, AT1G80150,
AT1G80230, AT1G80320, AT1G80450, AT2G01023, AT2G01480, AT2G01560, AT2G01580, AT2G01870, AT2G01920, AT2G02410, AT2G02600, AT2G02890, AT2G02900, AT2G02970, AT2G03110, AT2G03140, AT2G03250, AT2G03505, AT2G03580, AT2G03610, AT2G03850, AT2G04041, AT2G04800, AT2G04810, AT2G05330,
AT2G05360, AT2G05410, AT2G05420, AT2G05600, AT2G05803, AT2G06908, AT2G07213, AT2G08986, AT2G10450, AT2G10560, AT2G12475, AT2G14000, AT2G14110, AT2G14500, AT2G15128, AT2G15130, AT2G15220, AT2G15300, AT2G15325, AT2G15640, AT2G15710, AT2G15910, AT2G16300, AT2G16405, AT2G16460,
AT2G16530, AT2G16990, AT2G17710, AT2G17740, AT2G17760, AT2G17787, AT2G17845, AT2G18090, AT2G18193, AT2G18330, AT2G18360, AT2G18370, AT2G18690, AT2G18720, AT2G18721, AT2G18860, AT2G18900, AT2G19380, AT2G19410, AT2G19610, AT2G19630, AT2G19920, AT2G20030, AT2G20110, AT2G20360,
AT2G20590, AT2G20670, AT2G20760, AT2G20805, AT2G20970, AT2G21220, AT2G21230, AT2G21380, AT2G21760, AT2G21920, AT2G21980, AT2G22270, AT2G22520, AT2G22650, AT2G22660, AT2G23060, AT2G23270, AT2G23400, AT2G23450, AT2G23690, AT2G23790, AT2G24255, AT2G24440, AT2G24513, AT2G24550,
AT2G24650, AT2G25500, AT2G25510, AT2G25735, AT2G25737, AT2G26100, AT2G26240, AT2G26692, AT2G26800, AT2G27505, AT2G27560, AT2G27570, AT2G27630, AT2G27670, AT2G28710, AT2G29020, AT2G29040, AT2G29300, AT2G29360, AT2G29780, AT2G29870, AT2G29930, AT2G30180, AT2G30505, AT2G30550,
AT2G30830, AT2G30942, AT2G31345, AT2G31390, AT2G31410, AT2G31725, AT2G31990, AT2G32050, AT2G32070, AT2G32130, AT2G32470, AT2G32520, AT2G32600, AT2G33090, AT2G33300, AT2G33710, AT2G33815, AT2G33855, AT2G34030, AT2G34320, AT2G34355, AT2G34380, AT2G34480, AT2G34540, AT2G34890,
AT2G34985, AT2G35420, AT2G35430, AT2G35605, AT2G35744, AT2G35747, AT2G35750, AT2G36030, AT2G36200, AT2G36430, AT2G36540, AT2G36570, AT2G36695, AT2G37150, AT2G37160, AT2G37470, AT2G37585, AT2G37660, AT2G37670, AT2G37800, AT2G37870, AT2G38100, AT2G38350, AT2G38410, AT2G38420,
AT2G38790, AT2G39020, AT2G39855, AT2G39920, AT2G40450, AT2G40990, AT2G41150, AT2G41170, AT2G41231, AT2G41415, AT2G41473, AT2G41480, AT2G41670, AT2G42180, AT2G42190, AT2G42360, AT2G42370, AT2G42480, AT2G42485, AT2G42520, AT2G42900, AT2G42910, AT2G43018, AT2G43137, AT2G43138,
AT2G43139, AT2G43700, AT2G43930, AT2G43960, AT2G44010, AT2G44090, AT2G44280, AT2G44360, AT2G44390, AT2G44400, AT2G44410, AT2G44760, AT2G44930, AT2G45360, AT2G45406, AT2G45620, AT2G45720, AT2G45910, AT2G45990, AT2G46170, AT2G46375, AT2G46787, AT2G47560, AT2G47880, AT3G01030,
AT3G01190, AT3G01202, AT3G01313, AT3G01316, AT3G01322, AT3G01430, AT3G01450, AT3G01810, AT3G02100, AT3G02330, AT3G02370, AT3G02590, AT3G02650, AT3G02670, AT3G02910, AT3G03320, AT3G03405, AT3G03510, AT3G03845, AT3G03847, AT3G03852, AT3G03890, AT3G04150, AT3G04180, AT3G04181,
AT3G04200, AT3G04250, AT3G04330, AT3G04350, AT3G04525, AT3G04590, AT3G04600, AT3G05060, AT3G05150, AT3G05260, AT3G05350, AT3G05390, AT3G05400, AT3G05741, AT3G05746, AT3G05860, AT3G05905, AT3G05950, AT3G06220, AT3G06460, AT3G06640, AT3G06780, AT3G06880, AT3G06890, AT3G07070,
AT3G07115, AT3G07150, AT3G07570, AT3G07820, AT3G08520, AT3G08610, AT3G08620, AT3G08670, AT3G08740, AT3G09162, AT3G09320, AT3G09510, AT3G09540, AT3G09550, AT3G09850, AT3G09860, AT3G09950, AT3G09960, AT3G09990, AT3G10320, AT3G10580, AT3G10590, AT3G10750, AT3G10770, AT3G10780,
AT3G10970, AT3G10974, AT3G10986, AT3G11150, AT3G11350, AT3G11380, AT3G11385, AT3G11395, AT3G11560, AT3G11590, AT3G11640, AT3G11770, AT3G11780, AT3G11800, AT3G12420, AT3G12440, AT3G12540, AT3G12775, AT3G12835, AT3G12850, AT3G12860, AT3G13010, AT3G13070, AT3G13403, AT3G13404,
AT3G13432, AT3G13433, AT3G13500, AT3G13600, AT3G13610, AT3G14170, AT3G14250, AT3G14855, AT3G15040, AT3G15290, AT3G15536, AT3G15548, AT3G15550, AT3G15690, AT3G15700, AT3G15770, AT3G15960, AT3G16175, AT3G16200, AT3G16350, AT3G16510, AT3G16780, AT3G16850, AT3G16851, AT3G16990,
AT3G17152, AT3G17530, AT3G17710, AT3G17900, AT3G18120, AT3G18170, AT3G18330, AT3G18530, AT3G18670, AT3G18680, AT3G18860, AT3G19085, AT3G19235, AT3G19320, AT3G19330, AT3G19480, AT3G19615, AT3G19790, AT3G19920, AT3G20200, AT3G20220, AT3G20280, AT3G20680, AT3G20690, AT3G20710,
AT3G20720, AT3G20850, AT3G20978, AT3G21310, AT3G21338, AT3G21570, AT3G21590, AT3G21680, AT3G21781, AT3G21790, AT3G22150, AT3G22440, AT3G22560, AT3G23350, AT3G24250, AT3G24260, AT3G24450, AT3G24612, AT3G24614, AT3G24615, AT3G24710, AT3G25260, AT3G25590, AT3G25597, AT3G26010,
AT3G26040, AT3G26100, AT3G26140, AT3G26250, AT3G26460, AT3G26490, AT3G26539, AT3G26580, AT3G26880, AT3G26890, AT3G26990, AT3G27050, AT3G27090, AT3G27110, AT3G27390, AT3G27860, AT3G27865, AT3G28270, AT3G28510, AT3G28570, AT3G28610, AT3G28950, AT3G29300, AT3G29305, AT3G29310,
AT3G30705, AT3G32040, AT3G32180, AT3G42770, AT3G43750, AT3G43940, AT3G43950, AT3G44006, AT3G44400, AT3G44620, AT3G44755, AT3G44780, AT3G45040, AT3G45310, AT3G45320, AT3G45330, AT3G45390, AT3G45540, AT3G45760, AT3G45965, AT3G46050, AT3G46260, AT3G46420, AT3G46668, AT3G46720,
AT3G46770, AT3G46800, AT3G46870, AT3G46890, AT3G46901, AT3G46920, AT3G46930, AT3G47180, AT3G47210, AT3G47660, AT3G48020, AT3G48180, AT3G48209, AT3G48210, AT3G48275, AT3G48450, AT3G48790, AT3G48860, AT3G49051, AT3G49055, AT3G49270, AT3G49305, AT3G49440, AT3G49725, AT3G50030,
AT3G50270, AT3G50290, AT3G50400, AT3G50674, AT3G50695, AT3G50751, AT3G50910, AT3G50990, AT3G51090, AT3G51265, AT3G51270, AT3G51320, AT3G51325, AT3G51360, AT3G51530, AT3G51540, AT3G51670, AT3G51730, AT3G51915, AT3G51980, AT3G51990, AT3G52260, AT3G52320, AT3G52330, AT3G52345,
AT3G52350, AT3G52530, AT3G52565, AT3G52570, AT3G53040, AT3G53320, AT3G53365, AT3G53490, AT3G53550, AT3G53930, AT3G53940, AT3G54000, AT3G54410, AT3G55190, AT3G55890, AT3G56050, AT3G56250, AT3G56350, AT3G56360, AT3G56410, AT3G56510, AT3G56760, AT3G56930, AT3G57020, AT3G57250,
AT3G57460, AT3G57700, AT3G57710, AT3G57720, AT3G57790, AT3G57950, AT3G57960, AT3G58020, AT3G58210, AT3G58220, AT3G58250, AT3G58420, AT3G58440, AT3G58450, AT3G58820, AT3G58877, AT3G59110, AT3G59170, AT3G59240, AT3G59270, AT3G59765, AT3G59840, AT3G60050, AT3G60070, AT3G60075,
AT3G60080, AT3G60090, AT3G60110, AT3G60340, AT3G60420, AT3G60480, AT3G60490, AT3G60560, AT3G60670, AT3G60770, AT3G60780, AT3G60960, AT3G61035, AT3G61290, AT3G61300, AT3G61389, AT3G61720, AT3G62260, AT3G62850, AT3G62988, AT3G62990, AT3G63003, AT3G63006, AT3G63270, AT3G63290,
AT3G63320, AT3G63360, AT3G63380, AT4G00170, AT4G00200, AT4G00560, AT4G00600, AT4G00780, AT4G00893, AT4G00895, AT4G01030, AT4G01130, AT4G01640, AT4G01760, AT4G02230, AT4G02420, AT4G02760, AT4G02870, AT4G03200, AT4G03285, AT4G03290, AT4G03370, AT4G03630, AT4G04090, AT4G04340,
AT4G04404, AT4G04690, AT4G04980, AT4G05240, AT4G05260, AT4G05265, AT4G05270, AT4G05310, AT4G05380, AT4G05494, AT4G05540, AT4G07670, AT4G08280, AT4G08360, AT4G08450, AT4G08730, AT4G08740, AT4G09100, AT4G09120, AT4G09130, AT4G09300, AT4G09440, AT4G09940, AT4G09970, AT4G10080,
AT4G10360, AT4G10450, AT4G10507, AT4G10820, AT4G10860, AT4G10880, AT4G10955, AT4G11170, AT4G11175, AT4G11680, AT4G11690, AT4G11700, AT4G11910, AT4G11970, AT4G12065, AT4G12190, AT4G12940, AT4G12950, AT4G13110, AT4G13530, AT4G13840, AT4G14100, AT4G14225, AT4G14342, AT4G14345,
AT4G14530, AT4G14615, AT4G14930, AT4G14970, AT4G14990, AT4G15040, AT4G15955, AT4G15960, AT4G16030, AT4G16050, AT4G16230, AT4G16355, AT4G16720, AT4G16745, AT4G16830, AT4G16920, AT4G16930, AT4G17210, AT4G17260, AT4G17270, AT4G17420, AT4G17560, AT4G17690, AT4G17700, AT4G17713,
AT4G17765, AT4G17830, AT4G17840, AT4G17990, AT4G18080, AT4G18090, AT4G18100, AT4G18900, AT4G18905, AT4G18920, AT4G19190, AT4G19360, AT4G19570, AT4G19580, AT4G19770, AT4G19800, AT4G19820, AT4G20100, AT4G20330, AT4G20340, AT4G21250, AT4G21260, AT4G22265, AT4G22592, AT4G22640,
AT4G22754, AT4G23330, AT4G23510, AT4G23580, AT4G24070, AT4G24170, AT4G24290, AT4G24440, AT4G25020, AT4G25070, AT4G25390, AT4G25580, AT4G25920, AT4G26130, AT4G26370, AT4G26375, AT4G26380, AT4G26582, AT4G26820, AT4G26830, AT4G27900, AT4G28020, AT4G28150, AT4G28160, AT4G28200,
AT4G28330, AT4G28370, AT4G28430, AT4G28460, AT4G28790, AT4G29030, AT4G29103, AT4G29450, AT4G29550, AT4G29560, AT4G29570, AT4G29580, AT4G29620, AT4G29630, AT4G29640, AT4G29650, AT4G29710, AT4G29905, AT4G29960, AT4G30030, AT4G30050, AT4G30240, AT4G30310, AT4G30350, AT4G30650,
AT4G30670, AT4G30790, AT4G30872, AT4G30970, AT4G30975, AT4G31070, AT4G31170, AT4G31240, AT4G31248, AT4G31330, AT4G31460, AT4G31510, AT4G31620, AT4G31960, AT4G32440, AT4G32785, AT4G32790, AT4G32800, AT4G32924, AT4G32930, AT4G32960, AT4G33150, AT4G33720, AT4G33820, AT4G33840,
AT4G33860, AT4G33970, AT4G33980, AT4G34220, AT4G34330, AT4G34380, AT4G34770, AT4G34930, AT4G35030, AT4G35500, AT4G35670, AT4G36052, AT4G36420, AT4G36610, AT4G36648, AT4G36700, AT4G36790, AT4G37030, AT4G37409, AT4G37420, AT4G37510, AT4G37710, AT4G37810, AT4G37860, AT4G37900,
AT4G38060, AT4G38250, AT4G38540, AT4G38552, AT4G38560, AT4G38870, AT4G39290, AT4G39300, AT4G39345, AT4G39530, AT4G39610, AT4G39615, AT4G39670, AT4G39838, AT5G01070, AT5G01150, AT5G01215, AT5G01225, AT5G01734, AT5G01740, AT5G02021, AT5G02025, AT5G02180, AT5G02385, AT5G02460,
AT5G02502, AT5G02505, AT5G02510, AT5G02570, AT5G02830, AT5G03450, AT5G03452, AT5G03480, AT5G03490, AT5G03668, AT5G03820, AT5G03830, AT5G03870, AT5G03944, AT5G04000, AT5G04267, AT5G04980, AT5G05050, AT5G05220, AT5G05750, AT5G05880, AT5G05910, AT5G06120, AT5G06190, AT5G06750,
AT5G06755, AT5G07090, AT5G07135, AT5G07600, AT5G07610, AT5G07820, AT5G08250, AT5G08430, AT5G08500, AT5G09560, AT5G09770, AT5G10210, AT5G10340, AT5G10660, AT5G10770, AT5G11620, AT5G11820, AT5G11830, AT5G11840, AT5G11870, AT5G11980, AT5G11990, AT5G12100, AT5G12420, AT5G13380,
AT5G13520, AT5G13760, AT5G13810, AT5G14602, AT5G14690, AT5G14850, AT5G14860, AT5G14890, AT5G14990, AT5G15050, AT5G15190, AT5G15570, AT5G16110, AT5G16285, AT5G16286, AT5G16360, AT5G16420, AT5G16920, AT5G17130, AT5G17350, AT5G18015, AT5G18030, AT5G18090, AT5G18160, AT5G18420,
AT5G18540, AT5G18640, AT5G18661, AT5G18850, AT5G18910, AT5G18920, AT5G18970, AT5G19170, AT5G19870, AT5G20030, AT5G20060, AT5G20790, AT5G20885, AT5G22190, AT5G22270, AT5G22440, AT5G22788, AT5G23170, AT5G23710, AT5G23750, AT5G23950, AT5G24000, AT5G24010, AT5G24040, AT5G24080,
AT5G24570, AT5G24810, AT5G24820, AT5G24879, AT5G24880, AT5G24940, AT5G25040, AT5G25102, AT5G25320, AT5G25340, AT5G25420, AT5G25430, AT5G25470, AT5G25560, AT5G25840, AT5G25930, AT5G26080, AT5G26100, AT5G26114, AT5G26130, AT5G26300, AT5G27920, AT5G27945, AT5G27980, AT5G28000,
AT5G28190, AT5G28320, AT5G28823, AT5G33370, AT5G33421, AT5G35603, AT5G35610, AT5G35631, AT5G35640, AT5G35660, AT5G35830, AT5G35950, AT5G36260, AT5G37050, AT5G37200, AT5G37210, AT5G37220, AT5G37320, AT5G38170, AT5G38250, AT5G38270, AT5G38386, AT5G38490, AT5G38610, AT5G38850,
AT5G38905, AT5G38940, AT5G39120, AT5G39230, AT5G39390, AT5G39450, AT5G39520, AT5G39940, AT5G40040, AT5G40720, AT5G41605, AT5G41614, AT5G41740, AT5G41774, AT5G41780, AT5G42010, AT5G42050, AT5G42203, AT5G42410, AT5G42490, AT5G42655, AT5G42850, AT5G42895, AT5G43140, AT5G43450,
AT5G43460, AT5G43520, AT5G44345, AT5G44375, AT5G44550, AT5G44562, AT5G44630, AT5G44710, AT5G44960, AT5G44990, AT5G45200, AT5G45530, AT5G45573, AT5G45630, AT5G45973, AT5G46060, AT5G46105, AT5G46440, AT5G46460, AT5G46490, AT5G46530, AT5G46600, AT5G46640, AT5G47229, AT5G47306,
AT5G47440, AT5G47590, AT5G48205, AT5G48210, AT5G48335, AT5G48480, AT5G48510, AT5G48690, AT5G48710, AT5G49015, AT5G49280, AT5G49350, AT5G49640, AT5G49690, AT5G49900, AT5G50230, AT5G50500, AT5G51110, AT5G51260, AT5G52270, AT5G52280, AT5G52330, AT5G52420, AT5G52480, AT5G52490,
AT5G52620, AT5G52780, AT5G52880, AT5G53220, AT5G53340, AT5G53380, AT5G53490, AT5G53592, AT5G53635, AT5G53640, AT5G53650, AT5G53700, AT5G53770, AT5G53960, AT5G54010, AT5G54130, AT5G54375, AT5G54865, AT5G54870, AT5G54930, AT5G55055, AT5G55060, AT5G55100, AT5G55110, AT5G55180,
AT5G55460, AT5G55840, AT5G55950, AT5G55980, AT5G56520, AT5G56560, AT5G56770, AT5G56980, AT5G57000, AT5G57070, AT5G57080, AT5G57345, AT5G57510, AT5G57730, AT5G57760, AT5G57960, AT5G57970, AT5G58000, AT5G58412, AT5G58570, AT5G58575, AT5G58900, AT5G59050, AT5G59055, AT5G59060,
AT5G59070, AT5G59390, AT5G59540, AT5G60000, AT5G60060, AT5G60070, AT5G60080, AT5G60260, AT5G60520, AT5G60730, AT5G61090, AT5G61220, AT5G61390, AT5G61400, AT5G61510, AT5G61630, AT5G61890, AT5G62970, AT5G63080, AT5G63085, AT5G63190, AT5G63690, AT5G64110, AT5G64160, AT5G64460,
AT5G64500, AT5G64550, AT5G64552, AT5G64780, AT5G64850, AT5G65040, AT5G65120, AT5G65130, AT5G65205, AT5G65207, AT5G65305, AT5G66070, AT5G66830, AT5G66840, AT5G67200, AT5G67410, AT5G67540, AT5G67640, ATBCAT-5, ATBETAFRUCT4, ATBRXL2, ATCHX5, ATCRT1, ATG13, ATG8E,
ATI1, ATL1F, ATL4H, ATL8, ATLIG4, ATMAP65-6, ATMYC1, ATS3, ATTPPA, ATTPS6, ATUBC2-1, B73, BAG2, BAM1, BAM2, BAP2, BBD1, BBX32, BBX9, BCAT-2, BCAT3, BCS1, BEH1, BETA-OHASE 1, BG3,
BGAL17, BGLU31, BGLU46, BHLH100, BHLH101, BHLH92, BIGYIN, BIP2, BIP3, BIR6, BLH11, BLH3, BLT, BOR5, BPS1, BPS3, BRH1, BRL3, BRXL1, BSK3, BT1, BUB3.2, BXL2, BZIP49, bZIP68,
bZIP75, C/VIF1, C/VIF2, C2, CA2, CAF1, CAL, CAM3, CASP4, CASP5, CAT3, CAX6, CB5-C, CBSX3, CCD8, CCH, CCL, CCX4, CDA1, CDC25, CDG1, CDKC;1, CEN2, CEP1, CER7,
CESA5, CGL1, CHI, ChiC, CHLM, CHX16, CID13, CIP4, CIPK13, CIPK17, CIPK19, CKL13, CKL2, CKS, CLE10, CLE9, CLL1, CLPC1, CLPP5, CLPR4, CLPX, CM3, CNGC15, CNGC16, CNGC8,
COAD, COBL10, CPD, cpHsc70-2, CPK16, CPK20, CPK25, CPK29, cPT5, cPT9, CRD1, CRF8, CRK1, CRK12, CRK13, CRK16, CRK36, CRR3, CSLB01, CSLB02, CSLB03, CSLE1, CUC1, CVL1, CYC1BAT,
CYCA3;3, CYP702A3, CYP704A1, CYP704B1, CYP706A3, CYP709B2, CYP710A1, CYP711A1, CYP716A1, CYP718, CYP71B2, CYP71B34, CYP71B38, CYP71B9, CYP72A7, CYP76C2, CYP76C4, CYP78A6, CYP86C1, CYP86C2, CYP86C3, CYP86C4, CYP89A2, CYP93D1, CYP94B3,
CYP96A1, CYP96A11, CYP96A5, CYP97A3, DAA1, DABB1, DAR5, DAZ1, DAZ2, DBE1, DBR1, DCAF1, DCL4, DEG2, DEG3, DES-1-LIKE, DG1, DGAT3, DGK1, DIN10, DJ1A, DLAH, DOGT1, DOX1, DPB,
DPD1, DPE1, DPMS2, DRH1, DRP4A, DRT112, E13L3, EBS3, EC1.2, EC1.3, ECA1, ECHIA, ECT8, EDA1, EDA24, EDA31, EDA36, EDA39, eIFiso4G1, EIR1, ELIP2, EMB1270, EMB1467, emb1513, EMB2217,
EMB2271, EMB2423, EMB2453, emb2731, EMB2758, EMB3006, EMF1, ENDO5, ENO1, ENODL20, ENODL3, ENODL4, ENODL9, EPR1, ERD2, ERD7, ERF2, ERF5, ERL1, ERL2, ERO1, ESP, ESP1, ETP1, EXO70C2,
EXO70H1, EXPA10, EXPA16, EXPA21, EXPA6, EXPA8, FAB1B, FACT, FAD6, FAP1, FAP3, FH3, FHY1, FIP2, FKBP12, FKBP13, FLA17, FLS5, FRO5, FUT11, FZR3, G18F, G3Pp2, GA2, GAD5,
GAE5, GAMMA-VPE, GASA2, GATA19, GATA23, GATB, GAUT14, GAUT2, GBF2, GBF3, GCL2, GCT, GER1, GFAT, GGP3, GGPS2, GGPS3, GH9A1, GH9B13, GH9B15, GH9B16, GL2, GLIP1, GLN1;4, GLP4,
GLR2.4, GLTP1, GLYI4, GME, GNA1, GolS4, GPAT5, GRF2, GRF8, GRH1, GRP19, GRP2B, GSL09, GSNAP, GSO1, GSTF12, GSTF4, GSTF7, GSTU1, GSTU14, GSTU2, GSTU22, GSTU25, GSTU7, GTE2,
GTE3, GUT15, HA4, HA8, HAL3A, HAM1, HB16, HB2, HB21, HBT, HCD1, HCF173, HDA2, HDG7, HEMA2, HEMA3, HEMB1, hemf2, HGO, HIR2, HIS1-3, HLS1, HMA2, HMA4, HMGB1,
HO4, HR4, HSBP, HSL1, HTB9, HUB2, HVA22J, IAA10, IAA13, IAA18, IAA29, IAA31, IAA33, ICDH, ICK1, IDA, IDD2, IDH-IV, ILL2, ILL5, INP1, IPS1, IPT2, iqd2, IQD5,
ISA1, JAC1, JAL33, KAC2, KEG, KEU, KLCR1, KNAT6, KPL, KT5, LAC10, LAG13, LAP3, LBD5, LCAT3, LCR15, LCR38, LCR54, LCR76, LCV2, LEA14, LEA3, LEJ1, LIG6, LIN2,
LINC4, LOG5, LON3, LPAT5, LpxD2, LRX1, LSH9, LTL1, LUL2, MAP1B, MAP2B, MAP65-2, MAP65-9, MBD8, MBD9, MC5, MC6, MC9, MCD1, MCM5, MEB1, MEE18, MEE48, MEE66, MEE69,
MEF1, MEF20, MEF22, MEF29, MES10, MGD1, MGL, MGP4, MGT1, MGT3, MIF3, MIOX2, MIR156a, MIR156b, MIR156h, MIR158a, MIR159b, MIR162a, MIR163, MIR164a, MIR169a, MIR172d, MIR172e, MIR416, MIR822,
MIR824, MIR847, MIR851, MIR867, MKK8, ML3, MLP-300B, MOP10, MOS6, MP, MPK1, MPK20, MS2, MS5, MSI3, MSL4, MT1C, MTK, MTM1, MYB105, MYB119, MYB120, MYB14, MYB16, MYB3,
MYB36, MYB49, MYB85, MYB88, MYC3, NAC001, NAC003, NAC006, NAC010, NAC023, NAC048, NAC052, NAC053, NAC083, NAC084, NAC2, NACA5, NADK1, NANA, NAP1;4, NAT7, NATA1, NDB3, NEK4, NF-YB12,
NF-YB3, NF-YB5, NF-YB8, NF-YC2, NFD4, NHL25, NHX6, NIC2, NIC3, NIP1;2, NMNAT, NMT1, NOXY2, NRPB8B, NRPD1A, NRT1.7, NSP5, NTL, NUDT10, NUDT17, NUDT8, NYC1, OBP4, OEP6, OFP17,
OFP4, OPR2, OPT5, ORP3B, OTP86, OVA5, p24beta2, PAB1, PAB2, PAE2, PAO2, PAP1, PAP17, PAP28, PARC6, PBCP, PCB2, pde194, PDE247, PDE337, PDE345, PDH-E1 BETA, PDK1, PDLP8, PERK11,
PERK14, PFS2, PHB5, PHE1, PHOT1, PHS1, PHT3;2, PHV, PIF7, PIMT1, PIMT2, PIN1, PIPK11, PIRL3, PKS1, PKS2, PLA2A, PLC2, PLL5, PLP6, PLSP1, PMSR1, PMT1, PnsB1, POLGAMMA1,
POP2, PP2-A8, PP2-B10, PPa5, PPH, PPR336, PQL3, PR4, PRA1.A3, PRA7, PRA8, PREP1, PRK, PRK5, PRMT10, PRR5, PRR9, PRXCA, PSAF, PSAH2, PSD2, PSF2, PSK2, PSKR1, PSRP6,
PSY1, PTAC16, PTEN1, PTR5, PUB15, PUM22, PUM24, PUP6, PUT1, PWD, PWP2, PYD1, PYD4, PYL3, PYR6, QRT2, QUA1, RAB28, RABB1a, RABE1c, RAD23B, RAD51B, RALFL19, RALFL20, RALFL32,
RBL4, RBOHB, RBP45B, RCAR1, RD19, RDUF1, REM22, REN1, RFC1, RFL1, RGLG3, RGLG4, RGP3, RIC3, RIC5, RK3, RKD2, RKD4, RLM1, RLP20, RLP30, RLP36, RLP47, RLP50, RLP55,
RNS1, RNS3, ROC7, ROPGAP3, ROPGEF10, ROPGEF8, ROPGEF9, RPL, RPN12b, RPS17, RPS6, RR13, RR17, RR20, RSW10, RTM3, RUG3, RUP1, RUS3, RWA1, SAE1A, SAG12, SAG21, SAL1, SAL2,
SAP10, SAP7, SARA1A, SAUR20, SAUR26, SBTI1.1, SCAMP4, SCE1, SCI1, SCP2, scpl29, scpl36, SCPL7, SCRL23, SCRL27, SDC, SDG21, SDG4, SDH1-2, SDH2-1, SDP1-LIKE, SDRB, SEC, SEC15A, SERAT1;1,
SERAT2;1, SGR2, SHH1, SIP1, SIP4, SK10, SK13, SK21, SK42, SKIP1, SKIP3, SKL1, SKP2B, sks14, SLAH1, SLD5, SLG1, SLK2, SMAP2, SmD3, SNC1, SNL1, SNL6, SNOR105, SNRK2-8,
SP1L5, SPHK1, SPP2, SPPL2, SPPL5, SPR1, SPT, SPT1, SQS2, SRP2, SSP5, STN1, STN7, STO, STP12, STP6, SULTR4;2, SUMO1, SUS3, SVL4, SWEET2, SYP112, SYP131, SYTD, TAF4,
TAPX, TASIR-ARF, TBL11, TBL19, TCH2, TDT, TDX, TED4, TET14, THA2, THFS, THH1, TIL, TIM17-1, TIM44-2, TIR1, TKPR2, TMN6, TOC75-I, TOP1BETA, TPPG, TPR15, TPS02, TPS10, TPS9,
TRFL1, TRFL4, TRM3, TRM6, TRP1, TRXF2, TSD2, TSO1, TT16, TTL4, TUB4, TUB6, U1A, U2.3, U3D, U49.1, U6-29, UBC30, UBC32, UBC36, UBC6, UBP14, UBP18, UBP1B, UBP26,
UBQ10, UBQ11, UBQ12, UCH2, UGD2, UGE5, UGLYAH, UGT72E2, UGT73B4, UGT73C6, UGT74B1, UGT76C1, UGT76E12, UGT85A4, UGT87A2, UGT89B1, UKL3, UKL5, UMAMIT2, UMAMIT20, UMAMIT24, UMAMIT25, UNE14, UNE9, UPS1,
URH2, UXS3, UXS5, VAG2, VAMP727, VAT1, VEL1, VHP2;2, VIP1, VIP4, VPS24.1, VSP1, VSR7, WAK3, WAK5, WAKL5, WIH3, WRKY25, WRKY26, WRKY75, XERO1, XGD1, XIC, XIE, XND1,
XRCC2, XTH13, XTH17, XTH18, XTH19, XTH24, XTR6, XYL4, YKT61, YSL2, YSL4, YSL6, YSL7, YUC10, YUC8, ZAT6, ZKT, ZPR1

Family: NAC
Product: NAC domain containing protein 6
GEO sample: GSM1925569
